Organism: Homo sapiens
Source: Harmonizome dataset HPO Gene-Disease Associations
Set type: phenotype
Association: gene-phenotype associations by mapping disease genes to disease phenotypes
Measurement: association by data aggregation

Genes (9):
KRT74, ASL, GJA1, LPAR6, BCS1L, WNT10A, ERCC8, ERCC6, KRT17

Gene set: dry hair
Hair that lacks the lustre (shine or gleam) of normal hair. (Human Phenotype Ontology, HP_0011359)
Link: http://compbio.charite.de/hpoweb/showterm?id=HP:0011359
